# protein localization to lipid droplet

Organism: Saccharomyces cerevisiae S288C
Source: Gene Ontology annotations
Aspect: biological process
Evidence codes: IMP mutant phenotype

A process in which a protein is transported to, or maintained in, a location on or within a lipid droplet.

Genes annotated directly (2):
- LDB16 (Ldb16p): involved in, IMP PMID:26572621
- SEI1 (seipin): involved in, IMP PMID:26572621

Complexes and other annotated entities (1):
- Seipin complex: involved in, IMP PMID:26572621

Identifier: GO:1990044
Synonyms: protein localisation to adiposome; protein localisation to lipid body; protein localisation to lipid droplet; protein localisation to lipid particle; protein localization to adiposome; protein localization to lipid body
Parent terms: is a protein localization to organelle
